Organism: Mus musculus
Source: Gene Ontology annotations
Aspect: cellular component
Evidence codes: IDA direct assay

Genes annotated directly (1):
- Diaph3 (diaphanous related formin 3): is active in, IDA PMID:23441200

Further genes annotated to more specific terms (2):
Myo7a, Ush1c

GO term: stereocilia tip-link density
An electron-dense plaque at either end of a stereocilia tip link that provides the anchor in the stereocilia membrane.
Identifier: GO:1990427
Parent terms: is a cellular anatomical structure; part of stereocilia tip link; part of cell projection
Child terms with annotated genes: upper tip-link density (2)
